positive regulation of sodium ion transmembrane transport
Homo sapiens, Gene Ontology annotations

Any process that activates or increases the frequency, rate or extent of sodium ion transmembrane transport.

Identifier: GO:1902307
Synonyms: positive regulation of sodium ion membrane transport; up regulation of sodium ion membrane transport; up regulation of sodium ion transmembrane transport; up-regulation of sodium ion membrane transport; up-regulation of sodium ion transmembrane transport; upregulation of sodium ion membrane transport
Parent terms: is a positive regulation of sodium ion transport; is a regulation of sodium ion transmembrane transport; is a positive regulation of cation transmembrane transport
Regulates: positively regulates sodium ion transmembrane transport
Child terms with annotated genes: positive regulation of sodium ion export across plasma membrane (11); positive regulation of sodium ion import across plasma membrane (1); positive regulation of sodium ion transmembrane transporter activity (7)
Aspect: biological process
Evidence codes: ISS sequence or structural similarity

Genes annotated directly (1):
- NOS1 (nitric oxide synthase 1): involved in, ISS

Further genes annotated to more specific terms (19):
- WNK2 (WNK lysine deficient protein kinase 2)
- FGF13 (fibroblast growth factor 13)
- FXYD1 (FXYD domain containing ion transport regulator 1)
- FXYD6 (FXYD domain containing ion transport regulator 6)
- STK39 (serine/threonine kinase 39)
- ACTN4 (actinin alpha 4)
- FXYD5 (FXYD domain containing ion transport regulator 5)
- FXYD4 (FXYD domain containing ion transport regulator 4)
- CHP1 (calcineurin like EF-hand protein 1)
- ATP1B3 (ATPase Na+/K+ transporting subunit beta 3)
- SCN1B (sodium voltage-gated channel beta subunit 1)
- FXYD3 (FXYD domain containing ion transport regulator 3)
- WNK3 (WNK lysine deficient protein kinase 3)
- ATP1B1 (ATPase Na+/K+ transporting subunit beta 1)
- FXYD6P3 (FXYD domain containing ion transport regulator 6 pseudogene 3)
- ATP1B2 (ATPase Na+/K+ transporting subunit beta 2)
- FXYD2 (FXYD domain containing ion transport regulator 2)
- FXYD7 (FXYD domain containing ion transport regulator 7)
- TESC (tescalcin)
